Organism: Homo sapiens
Source: miEAA, miRTarBase mature

microRNAs (16):
hsa-miR-7-2-3p, hsa-miR-591, hsa-miR-501-5p, hsa-miR-6756-3p, hsa-miR-4804-3p, hsa-miR-4446-5p, hsa-miR-7151-5p, hsa-miR-3127-3p, hsa-miR-495-3p, hsa-miR-627-3p, hsa-miR-5688, hsa-miR-6769a-3p, hsa-miR-4289, hsa-miR-4714-3p, hsa-miR-676-5p, hsa-miR-7-1-3p

microRNA set: GALNT8
